Organism: Saccharomyces cerevisiae S288C
Source: Saccharomyces Genome Database phenotype annotations

Genes whose perturbation gives this phenotype (1):
- SLT2 (mitogen-activated serine/threonine-protein kinase SLT2): null, classical genetics PMID:16362369

Phenotype: resistance to chemicals: absent (caffeine)
Parent terms: is a resistance to chemicals: absent
